# T Cell Activation Involved in Immune Response (GO:0002286)

Organism: Homo sapiens
Source: Enrichr library GO Biological Process 2026
Set type: genes annotated to a Gene Ontology biological process
Resource: http://www.geneontology.org/

Genes (35):
TREM2, IFNA10, ICAM1, IFNA5, IFNB1, SNAP23, VAMP8, IFNA21, IFNA2, IFNE, F2RL1, IFNA16, IFNA14, IFNA17, LCP1, IFNA4, SEMA6D, EIF2AK4, PLXNA1, IFNA7, MDK, IFNA6, IFNK, TNFSF18, STX11,
ITGAL, TYROBP, STXBP2, IFNW1, SLC11A1, CD1C, IFNA13, CD74, LILRB1, IFNA8
